ESRRG (estrogen related receptor gamma)
Homo sapiens, ChEA3 tissue library, innate immunity

Content: genes co-expressed with the factor in samples of this tissue

Co-expressed genes (300):
PLEKHH2, DGKB, SVOP, CASP14, CDH15, HUNK, ZDHHC15, ICA1L, CCDC180, ZNF471, CLEC3A, ATP10B, EGFEM1P, CSMD3, MORN3, RP11-333E13.4, LRRTM4, SCN1A, CDH7, RP1-283E3.4, AMN1, RASSF6, ZNF793, FBXW12, GPLD1,
FAM227A, ZNF320, PTCHD1, FTO, RP11-1016B18.1, TRMT9B, PCDHA4, FUT2BP, RNFT2, PCDH9, CSPG4P12, SNTN, ZSCAN30, EML6, PANO1, NANOG, HECW1, SAMD5, SPIRE2, MORN1, GHR, RIPPLY3, ZNF568, SCAI, GNAL,
C1orf167, BMS1P17, VSNL1, RPGRIP1L, SMIM31, ZBTB8A, LLNLF-187D8.1, C17orf75, RYR3, ZNF37BP, XKR4, RAPGEF4, FAM161A, DISP2, USP33, GJC1, LRRC74BNL, KCTD1, DNAL1, CNKSR2, TSPAN19, ZFP30, TNRC6B, RP3-499B10.3, GYG2P1,
CHST6, IFT22, FOXL2NB, TTPAL, CFAP300, UNC80, UNC13C, NWD1, ZNF483, SLC7A14, LARGE1, ZNF385D, MYH7B, LRRC49, CA14, RP11-111M22.2, ZNF470, B3GALT5, RTKN2, GPR137C, INPP5F, FBXO21, GLRA3, CYP17A1, FUT1,
NME7, SLC36A2, ZNF785, C3orf70, MIXL1, ADIPOQ, PPIL6, SLC28A2, TMEM67, CCDC90B, C6orf141, GGT6, VWC2, RUFY2, OPRD1, DNAJC22, ATP5MGL, LAMA1, ARHGAP28, FGF13, BCO2, SLC29A4, STXBP4, NPAP1P2, DNAH14,
ZNF835, NEXMIF, CRB1, MANSC1, RP11-153I24.5, UBE2Q2P1, LRRC74B, RIC3, CDHR3, RIMS2, SSBP2, SEC14L6, CEACAM22P, MRPS17P1, GALR1, EFHC1, SLC19A4P, SEZ6, ODF2L, DYNC2LI1, SHISAL2A, MIGA1, WNT7B, DNAAF10, TMEM231,
CCDC198, SYT5, AARD, TLCD5, NPHP1, CDC20B, PTPN3, SLC6A14, CPN2, RP11-209M4.1, PKD1L2, ZNF542P, ZNF419, SYNE2, C12orf76, INTU, DNASE1, EYS, SBSPON, ZNF714, ZNF529, TMEM68, ANXA13, RP11-628J14.1, UBTFL9,
TACC2, PCDH11X, ZFP14, CTD-2192J16.17, KLHL35, SANBR, ZNF891, RP11-154D6.2, SLC9A4, NOS1, FAM90A24, PLCE1, TPD52L1, ZNF8, WDR93, ZNF347, MACROD2, LECT2, ZNF221, ASAP3, IYD, DDX50P1, GABRG3, GVQW1, AMER3,
DPF1, ABLIM1, GOLM2, CCDC30, NCAM1, FGF12, CTCFL, DDX25, TMC2, ZNF738, CYB5R5, DCDC1, MCF2L2, WFDC11, TMEM213, PLA2G4D, PRKN, AS3MT, RP11-307A17.2, FER1L4, PROX2, CNTNAP3B, PRR23C, FLJ42102, DCDC2,
CALN1, RP5-961K14.2, XPNPEP3, CRYZL1, HYKK, ORC2, PDE7B, AL365202.1, SHROOM4, TCTN1, TSHZ2, RIMKLA, PLPP2, ZBTB8B, MBD5, CDH8, KIR3DX1, OLA1P3, MYO3B, HTN3, ZYG11A, CEP126, ELAPOR1, KIF27, PALM2AKAP2,
PEX11A, MOBP, C8orf34, MAST4, FABP2, GLIPR1L2, SPMIP5, VSX1, ACVR2B, SMAD9, RBFOX3, HSD17B2, CSTPP1, SLC22A25, TBC1D32, KLF2P4, SIAH3, TLCD2, SYT14, PLIN5, ZNF253, CCDC38, ZNF70, GPR12, ADGRF1,
SENP7, KPNA5, BCL2L15, ADARB2, ZNF329, CFAP54, VLDLR, SCUBE2, BMPR1A, ASB4, ORC4, MEIOC, GTF2IRD2B, SGSM1, ZNF527, ANKRD45, FBXO24, ASPA, BMPR1B, POTEI, RGSL1, HERC2P8, C2orf81, SPATA31A7, DNAJC18
